TAF10 (Homo sapiens): relations recorded in curated interaction databases

TAF10 interacts with ACTC1 (BioGRID) [PMID 30890647]; AK6 (HPRD) [PMID 9674425, 11406595, 11564863, 14580349]; ANLN (BioGRID) [PMID 17643375]; ARHGEF1 (BioGRID) [PMID 17643375]; ARHGEF18 (BioGRID) [PMID 17643375]; ARHGEF2 (BioGRID) [PMID 17643375]; ATF2 (BIND) [PMID 15750624]; ATG16L1 (BioGRID) [PMID 30196744]; ATXN7 (IntAct/BioGRID/HPRD) [PMID 15115762, 17375202, 18206972, 19114550, 24981860]; ATXN7L3 (IntAct/BioGRID) [PMID 18206972, 19114550, 24981860, 27601583, 28514442]; ATXN7L3B (BioGRID) [PMID 27601583]; BRD2 (BioGRID) [PMID 30554943, 31753913]; BRD3 (BioGRID) [PMID 30554943, 31753913]; BRD4 (BioGRID) [PMID 30554943]; CFTR (IntAct/BioGRID) [PMID 26618866]; DHX15 (BioGRID) [PMID 17643375]; DR1 (BioGRID) [PMID 24981860]; DUSP10 (BIND) [PMID 10391943]; ELAVL1 (BioGRID) [PMID 17643375]; ELK1 (BIND) [PMID 9020136, 9235954]; ELK4 (BIND) [PMID 9020136]; ENY2 (BioGRID) [PMID 18206972, 19114550]; ERCC1 (BioGRID) [PMID 22323595]; ERCC5 (BioGRID) [PMID 17643375]; ESR1 (IntAct/BioGRID/HPRD) [PMID 7923369, 31527615].
TAF10 interacts with FANCA (BioGRID) [PMID 14499622]; FTL (IntAct/BioGRID/HPRD) [PMID 16169070]; GOLGA3 (BioGRID) [PMID 17643375]; GTF2F2 (BioGRID) [PMID 10373431]; GTF3C5 (BioGRID) [PMID 17643375]; H3-4 (BioGRID) [PMID 17884155, 20850016]; H4C1 (BioGRID) [PMID 30804502]; H4C11 (BioGRID) [PMID 30804502]; H4C12 (BioGRID) [PMID 30804502]; H4C13 (BioGRID) [PMID 30804502]; H4C14 (BioGRID) [PMID 30804502]; H4C15 (BioGRID) [PMID 30804502]; H4C16 (BioGRID) [PMID 30804502]; H4C2 (BioGRID) [PMID 30804502]; H4C3 (BioGRID) [PMID 30804502]; H4C4 (BioGRID) [PMID 30804502]; H4C5 (BioGRID) [PMID 30804502]; H4C6 (BioGRID) [PMID 30804502]; H4C8 (BioGRID) [PMID 30804502]; H4C9 (BioGRID) [PMID 30804502]; HSP90AB1 (BioGRID) [PMID 17643375]; JUN (BIND) [PMID 9020136, 9374537, 12167088, 16061178]; KAT2A (IntAct/BioGRID/HPRD) [PMID 10373431, 11406595, 12601814, 15115762, 17375202, 17643375 and 3 more]; KAT2B (IntAct/BioGRID/HPRD) [PMID 9674425, 10373431, 11564863, 17643375, 19114550, 24981860 and 1 more]; KPNA2 (BioGRID) [PMID 15870280].
TAF10 interacts with KPNB1 (BioGRID) [PMID 15870280]; MAGEA9 (BioGRID) [PMID 33961781]; MAGEA9B (BioGRID) [PMID 33961781]; MAP2K4 (BIND) [PMID 12659851]; MAP2K7 (BIND) [PMID 12659851]; MAPK8 (BIND) [PMID 15141161]; MCM6 (BioGRID) [PMID 17643375]; MED26 (IntAct/BioGRID) [PMID 21729782]; MKI67 (IntAct/BioGRID) [PMID 26949251]; MTREX (BioGRID) [PMID 17643375]; MYC (IntAct/BioGRID) [PMID 30415952, 35140242]; MYCN (BioGRID) [PMID 35013218]; NFATC1 (IntAct/BioGRID) [PMID 25609649]; NR2C2 (BioGRID) [PMID 30463901]; PCBP1 (BioGRID) [PMID 17643375]; PFKL (BioGRID) [PMID 17643375]; PHF21A (BioGRID) [PMID 17643375]; POLR2A (BioGRID/HPRD) [PMID 15099517]; POLR2E (BioGRID) [PMID 17643375]; PRNP (BioGRID) [PMID 36543142]; PRPF31 (BioGRID) [PMID 17643375]; PSMC5 (HPRD) [PMID 8598193]; RACK1 (BIND) [PMID 16061178]; RAF1 (BioGRID) [PMID 36244648]; RIGI (BioGRID) [PMID 32513696].
TAF10 interacts with RIOK2 (BioGRID) [PMID 36736316]; RPS27A (BioGRID) [PMID 22939629]; SAP130 (BioGRID) [PMID 17375202, 22939629]; SETD7 (IntAct/DIP/BioGRID/HPRD) [PMID 15099517, 16415881]; SF3B3 (BioGRID/HPRD) [PMID 11406595, 11564863, 12601814]; SGF29 (IntAct/BioGRID) [PMID 19114550, 20850016, 24981860]; SH3BP5 (BIND) [PMID 12167088]; SMARCA4 (BioGRID) [PMID 17643375]; SMARCC1 (BioGRID) [PMID 17643375]; SNAPC4 (BioGRID) [PMID 17643375]; SPATA25 (BioGRID) [PMID 33961781]; SPINT3 (BioGRID) [PMID 12601814]; SPTAN1 (BioGRID) [PMID 17643375]; SUPT20H (BioGRID) [PMID 17643375, 19114550, 24981860, 33961781]; SUPT3H (IntAct/BioGRID/HPRD) [PMID 9674425, 10373431, 11406595, 11564863, 17375202, 19114550 and 1 more]; SUPT7L (BioGRID/HPRD) [PMID 11564863, 15870280, 17375202, 17643375, 19114550, 24981860]; TADA1 (IntAct/BioGRID/HPRD) [PMID 11564863, 17643375, 19114550, 24981860, 26186194, 28514442 and 1 more]; TADA2A (BioGRID/HPRD) [PMID 9674425, 10373431, 24981860]; TADA2B (IntAct/BioGRID) [PMID 19114550, 24981860, 26186194, 28514442, 33961781]; TADA3 (IntAct/BioGRID/HPRD) [PMID 9674425, 10373431, 11406595, 11564863, 17643375, 19114550 and 3 more]; TAF1 (IntAct/DIP/BioGRID/HPRD) [PMID 7923369, 17643375, 23292512, 29111974]; TAF11 (IntAct/DIP/BioGRID/HPRD) [PMID 7729427, 14580349, 23292512, 29111974]; TAF12 (IntAct/DIP/BioGRID/HPRD) [PMID 7729427, 9603525, 9674425, 11406595, 11438666, 11564863 and 7 more]; TAF13 (IntAct/DIP/BioGRID/HPRD) [PMID 7729427, 11438666, 22939629, 23292512]; TAF2 (IntAct/BioGRID/HPRD) [PMID 10373431, 11406595, 12601814, 14580349, 17643375, 19114550].
TAF10 interacts with TAF3 (IntAct/DIP/BioGRID/HPRD) [PMID 11438666, 15870280, 17643375, 23292512, 33961781]; TAF4 (IntAct/DIP/BioGRID/HPRD) [PMID 9603525, 10373431, 11406595, 12601814, 14580349, 17643375 and 4 more]; TAF5 (IntAct/DIP/BioGRID/HPRD) [PMID 9603525, 10373431, 11406595, 12601814, 14580349, 17375202 and 3 more]; TAF5L (IntAct/BioGRID/HPRD) [PMID 9674425, 10373431, 11406595, 11564863, 12601814, 17643375 and 2 more]; TAF6 (IntAct/DIP/BioGRID/HPRD) [PMID 9603525, 11406595, 12601814, 14580349, 15099517, 17375202 and 4 more]; TAF6L (IntAct/BioGRID/HPRD) [PMID 9674425, 11406595, 11564863, 12601814, 17643375, 19114550 and 3 more]; TAF7 (IntAct/DIP/BioGRID/HPRD) [PMID 9603525, 11438666, 14580349, 15099517, 17643375, 22939629 and 2 more]; TAF7L (IntAct/BioGRID) [PMID 28514442, 33961781]; TAF8 (IntAct/DIP/BioGRID/HPRD) [PMID 14580349, 15870280, 17375202, 19114550, 23292512, 26186194 and 2 more]; TAF9 (IntAct/DIP/BioGRID/HPRD) [PMID 9674425, 11406595, 11564863, 12601814, 14580349, 17643375 and 5 more]; TAF9B (BioGRID) [PMID 17643375, 24981860]; TBP (IntAct/DIP/BioGRID/HPRD) [PMID 7680771, 7744009, 7923369, 9153318, 9603525, 9674425 and 10 more]; TIPARP (BioGRID) [PMID 35439318]; TNIP2 (BioGRID) [PMID 27609421]; TP53 (BIND/BioGRID) [PMID 15750624, 18250150]; TP53BP1 (IntAct/BioGRID) [PMID 29656893]; TRAF3IP1 (BioGRID) [PMID 17643375]; TRRAP (IntAct/BioGRID/HPRD) [PMID 10373431, 11406595, 11564863, 12601814, 15115762, 17643375 and 2 more]; UBE2I (BioGRID) [PMID 17709345]; USP22 (BioGRID) [PMID 18206972, 18206973, 19114550, 24981860]; WDR5 (BioGRID) [PMID 33022573]; ZCCHC10 (BioGRID) [PMID 33961781]; ZRANB1 (BioGRID) [PMID 35944360].
TAF10 is affected by zinc atom (IntAct) [PMID 9603525, 10373431, 10591645, 11406595, 11564863, 14681455 and 12 more].
TAF10 is in a complex with ADA (CORUM) [PMID 26468280]; ATXN7 (IntAct/CORUM) [PMID 9603525, 10373431, 10591645, 11406595, 11564863, 12601814 and 15 more]; ATXN7L1 (CORUM) [PMID 26468280]; ATXN7L2 (CORUM) [PMID 26468280]; ATXN7L3 (IntAct/CORUM) [PMID 9603525, 10373431, 10591645, 11406595, 11564863, 14681455 and 15 more]; BRCA1 (CORUM) [PMID 16260778]; ENY2 (IntAct/CORUM) [PMID 9603525, 10373431, 10591645, 11406595, 11564863, 14681455 and 13 more]; GTF2A1 (CORUM) [PMID 2247058]; GTF2A2 (CORUM) [PMID 2247058]; GTF2B (CORUM) [PMID 2247058]; KAT2A (IntAct/CORUM) [PMID 9603525, 10373431, 10591645, 11406595, 11564863, 12601814 and 18 more]; KAT2B (IntAct/CORUM) [PMID 9674425, 9880483, 9885574, 10637607, 11564863, 14681455 and 13 more]; MSH2 (CORUM) [PMID 16260778]; MSH6 (CORUM) [PMID 16260778]; SAP130 (CORUM) [PMID 18838386]; SF3B3 (IntAct/CORUM) [PMID 9603525, 10373431, 10591645, 11564863, 12601814, 14681455 and 13 more]; SF3B5 (IntAct) [PMID 11564863, 14681455, 15115762, 18206972, 18250150, 18936164 and 8 more]; SGF29 (IntAct/CORUM) [PMID 11564863, 14681455, 15115762, 18206972, 18250150, 18838386 and 10 more]; SUPT20H (IntAct/CORUM) [PMID 11564863, 14681455, 15115762, 18206972, 18250150, 18838386 and 10 more]; SUPT3H (IntAct/CORUM) [PMID 9603525, 9674425, 9880483, 9885574, 10373431, 10591645 and 22 more]; SUPT7L (IntAct/CORUM) [PMID 11564863, 14681455, 15115762, 18206972, 18250150, 18838386 and 10 more]; TADA1 (IntAct/CORUM) [PMID 11564863, 14681455, 15115762, 18206972, 18250150, 18838386 and 9 more]; TADA2A (IntAct/CORUM) [PMID 9674425, 9880483, 9885574, 10637607, 14681455, 17694077]; TADA2B (IntAct/CORUM) [PMID 11564863, 14681455, 15115762, 18206972, 18206973, 18250150 and 11 more]; TADA3 (IntAct/CORUM) [PMID 9603525, 9674425, 9880483, 9885574, 10373431, 10591645 and 23 more].
TAF10 is in a complex with TAF1 (IntAct/CORUM) [PMID 2247058, 7729427, 8663456, 8858156, 8890175, 9603525 and 13 more]; TAF11 (IntAct/CORUM) [PMID 2247058, 7729427, 8663456, 8858156, 8890175, 9603525 and 13 more]; TAF12 (IntAct/CORUM) [PMID 2247058, 7729427, 8663456, 8858156, 8890175, 9603525 and 35 more]; TAF13 (IntAct/CORUM) [PMID 2247058, 7729427, 8858156, 8890175, 9603525, 9695952 and 11 more]; TAF15 (CORUM) [PMID 8890175]; TAF2 (IntAct/CORUM) [PMID 2247058, 9603525, 9695952, 9836642, 10373431, 10591645 and 15 more]; TAF3 (IntAct/CORUM) [PMID 2247058, 9695952, 12237304, 14681455, 16531235, 19308322 and 5 more]; TAF4 (IntAct/CORUM) [PMID 2247058, 7729427, 8663456, 8858156, 8890175, 9603525 and 19 more]; TAF4B (IntAct/CORUM) [PMID 8858156, 9695952, 12237304, 14681455, 16531235, 19308322 and 5 more]; TAF5 (IntAct/CORUM) [PMID 2247058, 7729427, 8663456, 8858156, 8890175, 9603525 and 19 more]; TAF5L (IntAct/CORUM) [PMID 9603525, 9674425, 9880483, 9885574, 10373431, 10591645 and 22 more]; TAF6 (IntAct/CORUM) [PMID 2247058, 7729427, 8663456, 8858156, 8890175, 9603525 and 19 more]; TAF6L (IntAct/CORUM) [PMID 9603525, 9674425, 9880483, 9885574, 10373431, 10591645 and 20 more]; TAF7 (IntAct/CORUM) [PMID 2247058, 7729427, 8663456, 8858156, 8890175, 9603525 and 18 more]; TAF8 (IntAct) [PMID 9695952, 12237304, 14681455, 16531235, 19308322, 23292512 and 4 more]; TAF9 (IntAct/CORUM) [PMID 2247058, 7729427, 8663456, 8858156, 8890175, 9603525 and 37 more]; TAF9B (CORUM) [PMID 15899866, 18206973, 26468280]; TBP (IntAct/CORUM) [PMID 2247058, 7729427, 8663456, 8858156, 8890175, 9603525 and 13 more]; TRRAP (IntAct/CORUM) [PMID 9603525, 9674425, 9880483, 9885574, 10373431, 10591645 and 23 more]; USP22 (IntAct/CORUM) [PMID 9603525, 10373431, 10591645, 11406595, 11564863, 14681455 and 15 more].